# NKX6-1 (NK6 homeobox 1)

Organism: Homo sapiens
Source: ChIP-Atlas target genes
Method: ChIP-seq peaks within 1 kb of the transcription start site, averaged over public experiments; at most 1,000 genes are listed

Genes ranked by mean peak score (112):
- MTRNR2L2 (MT-RNR2 like 2 (pseudogene))
- MTRNR2L8 (MT-RNR2 like 8 (pseudogene))
- RGPD2 (RANBP2 like and GRIP domain containing 2)
- RGPD1 (RANBP2 like and GRIP domain containing 1)
- ZNF202 (zinc finger protein 202)
- LRMDA (leucine rich melanocyte differentiation associated)
- ZFP14 (ZFP14 zinc finger protein)
- PRMT2 (protein arginine methyltransferase 2)
- MTRNR2L9 (MT-RNR2 like 9 (pseudogene))
- MAF (MAF bZIP transcription factor)
- ZBTB18 (zinc finger and BTB domain containing 18)
- ARNT (aryl hydrocarbon receptor nuclear translocator)
- PCDH20 (protocadherin 20)
- SLC38A9 (solute carrier family 38 member 9)
- OTOP3 (otopetrin 3)
- SLC25A36 (solute carrier family 25 member 36)
- ZBTB3 (zinc finger and BTB domain containing 3)
- MRTFB (myocardin related transcription factor B)
- CERS6 (ceramide synthase 6)
- MXI1 (MAX interactor 1, dimerization protein)
- EHF (ETS homologous factor)
- NUP205 (nucleoporin 205)
- DZIP3 (DAZ interacting zinc finger protein 3)
- CIP2A (cellular inhibitor of PP2A)
- HSPA9 (heat shock protein family A (Hsp70) member 9)
- KDM4A (lysine demethylase 4A)
- GTPBP1 (GTP binding protein 1)
- CEACAM6 (CEA cell adhesion molecule 6)
- USP17L10 (ubiquitin specific peptidase 17 like family member 10)
- LAMA3 (laminin subunit alpha 3)
- TNNT3 (troponin T3, fast skeletal type)
- SMC4 (structural maintenance of chromosomes 4)
- IFT80 (intraflagellar transport 80)
- COPZ1 (coat protein complex I subunit zeta 1)
- SYS1 (SYS1 golgi trafficking protein)
- PPARGC1A (PPARG coactivator 1 alpha)
- ACBD6 (acyl-CoA binding domain containing 6)
- PDE1A (phosphodiesterase 1A)
- CEP126 (centrosomal protein 126)
- ANGPTL5 (angiopoietin like 5)
- PEX3 (peroxisomal biogenesis factor 3)
- ADAT2 (adenosine deaminase tRNA specific 2)
- FH (fumarate hydratase)
- BOD1 (biorientation of chromosomes in cell division 1)
- VIM (vimentin)
- MICOS10-NBL1 (MICOS10-NBL1 readthrough)
- MICOS10 (mitochondrial contact site and cristae organizing system subunit 10)
- MBNL2 (muscleblind like splicing regulator 2)
- CPEB4 (cytoplasmic polyadenylation element binding protein 4)
- RECK (reversion inducing cysteine rich protein with kazal motifs)
- PSMA3 (proteasome 20S subunit alpha 3)
- CNN3 (calponin 3)
- MTCH2 (mitochondrial carrier 2)
- HNRNPL (heterogeneous nuclear ribonucleoprotein L)
- TMEM17 (transmembrane protein 17)
- SPRED1 (sprouty related EVH1 domain containing 1)
- COX7A2L (cytochrome c oxidase subunit 7A2 like)
- PRDM12 (PR/SET domain 12)
- UBTD2 (ubiquitin domain containing 2)
- HPF1 (histone PARylation factor 1)
- SPECC1 (sperm antigen with calponin homology and coiled-coil domains 1)
- MARK1 (microtubule affinity regulating kinase 1)
- MAP3K5 (mitogen-activated protein kinase kinase kinase 5)
- ZNF624 (zinc finger protein 624)
- ARHGEF10L (Rho guanine nucleotide exchange factor 10 like)
- C2orf80 (chromosome 2 open reading frame 80)
- OTX1 (orthodenticle homeobox 1)
- MYO16 (myosin XVI)
- ENTREP2 (endosomal transmembrane epsin interactor 2)
- OSBPL6 (oxysterol binding protein like 6)
- CDH10 (cadherin 10)
- NEDD4 (NEDD4 E3 ubiquitin protein ligase)
- ABR (ABR activator of RhoGEF and GTPase)
- TLE3 (TLE family member 3, transcriptional corepressor)
- TNFAIP8 (TNF alpha induced protein 8)
- ZC3H7B (zinc finger CCCH-type containing 7B)
- RANGAP1 (Ran GTPase activating protein 1)
- ISCA1 (iron-sulfur cluster assembly 1)
- RASSF7 (Ras association domain family member 7)
- LMNTD2 (lamin tail domain containing 2)
- KBTBD11 (kelch repeat and BTB domain containing 11)
- PLCE1 (phospholipase C epsilon 1)
- ING3 (inhibitor of growth family member 3)
- FGFR2 (fibroblast growth factor receptor 2)
- TOB1 (transducer of ERBB2, 1)
- LGALS12 (galectin 12)
- MCC (MCC regulator of Wnt signaling pathway)
- RPH3AL (rabphilin 3A like (without C2 domains))
- B3GALT2 (beta-1,3-galactosyltransferase 2)
- SPATC1L (spermatogenesis and centriole associated 1 like)
- SGMS2 (sphingomyelin synthase 2)
- PRMT5 (protein arginine methyltransferase 5)
- CDK11A (cyclin dependent kinase 11A)
- ZNF473 (zinc finger protein 473)
- VRK3 (VRK serine/threonine kinase 3)
- MGST1 (microsomal glutathione S-transferase 1)
- LMBRD1 (LMBR1 domain containing 1)
- LIPJ (lipase family member J)
- IFNAR1 (interferon alpha and beta receptor subunit 1)
- HDAC4 (histone deacetylase 4)
- TEX19 (testis expressed 19)
- BTG1 (BTG anti-proliferation factor 1)
- SCOC (short coiled-coil protein)
- ITGAV (integrin subunit alpha V)
- BRD2 (bromodomain containing 2)
- SIRT4 (sirtuin 4)
- ZNF510 (zinc finger protein 510)
- NRSN1 (neurensin 1)
- IL20 (interleukin 20)
- TULP3 (TUB like protein 3)
- GCG (glucagon)
- NOTCH1 (notch receptor 1)
